Set: NOA1
Species: Homo sapiens
Database: Harmonizome dataset Pathway Commons Protein-Protein Interactions
Description: nitric oxide associated 1.  (NCBI Entrez Gene Database, 84273)
Link: http://www.ncbi.nlm.nih.gov/gene/84273
Set type: interacting protein
Association: protein-protein associations from low-throughput or high-throughput protein-protein interaction data
Measurement: association by data aggregation

Genes (836):
TOPAZ1, SLC25A18, MTRES1, PCBP1, SRSF3, BCLAF1, MSH6, POLD3, ATP5PO, MRPS26, EPB41L2, MYBBP1A, RPL22, ZNF787, SRP14, MTDH, ILF3, OAT, PNPT1, ATXN2L, EPB41L1, ZCCHC3, RPS10, ISCA1, IGF2BP1,
CKAP5, RCC1L, PLOD3, TBL2, ATIC, CELF1, MICU2, SGPL1, NDUFS2, STOML2, TSLIG3A, CTCF, USP39, TIAL1, LSM1, RPLP2, SDHA, RPS4Y2, DHX15, RPN1, PRDX4, YTHDF2, VARS2, TUFM, PTRH2,
PPIG, PUS7, HSPA9, SLC27A2, PPP1R3A, MRPL55, RARS2, TOX4, RPS4X, H2AC4, DDX42, MRPL47, MRPL27, IGF2BP2, MRPL16, USP7, PUF60, WDR18, TECR, EIF3D, TIMM21, VDAC3, FUBP1, SLC25A13, RBM3,
SPATS2L, RPL7, AKAP8, LAD1, ARF1, SUPV3L1, HNRNPF, DDX56, YARS2, SLC25A4, AIFM1, PHB1, EFTUD2, ELAVL1, EIF3I, CPSF2, RECQL, POLR2I, RING1, GTF3C2, MOV10, TRMT61A, MRPL32, KRI1, H3-3A,
ZFP91, SF3A2, RPS23, LSM6, G3BP2, CEP350, POLR1C, MSH2, QARS, RPS6, LTV1, RPL27A, LONP1, PABPN1, SNRPA1, PLRG1, MCAT, UQCRFS1, AIMP2, NOC2L, HEXIM1, MTG1, FLAD1, ATP5F1B, SLC25A5,
RTCA, PNPLA6, RBM12, MRPL14, POLD1, RPS29, EHHADH, GNL2, DDX28, EIF2S2, MRPL20, FN1, ZCCHC8, SMARCC1, RSL1D1, ABCB7, LIN7C, MRPS17, ZNF33B, LARS1, IK, NUCLEOLIN, MRPL21, RPS18, KIF20B,
TRA2B, DHX30, PRPF19, NDUFS3, TMEM109, EIF3H, TCP1, FAR1, NOC4L, EIF4B, ASPH, SLC25A10, TFB2M, RFC1, PPIL4, UBC, UTP3, HKDC1, SNU13, MAGT1, FGFBP1, PECR, MRPS12, COL9A2, SLTM,
HADHA, HADHB, HNRNPA0, ZRANB2, SNRNP70, ANXA2, MRPS2, MRPL46, DCAF12L2, MCM4, MRPL58, NUFIP2, CHLSN, HSD17B10, SF3B2, SCML2, FARS2, SLC25A12, EIF2S3, HNRNPDL, MRPL2, DARS2, RPLP1, EXOSC5, FEN1,
RPL21, MRPL11, RBBP4, RPL10, DDX54, DTYMK, YBX3, FUBP3, MRPS16, MRPS27, CCT4, NOC3L, RPL35, CCT7, ZC3H15, GTPBP10, G3BP1, MRPS21, ESF1, ERI1, RTL9, MED1, EWSR1, COQ8A, MRPL28,
PEG3, KHDRBS1, RPL19, MMAB, HNRNPL, TIA1, THNSL1, STRAP, SRSF2, DDX50, HSPA8, ESYT1, PEG10, LDHB, MRPS9, EEF1D, A1CF, API5, RNF2, H1-10, GEMIN5, HSPA1B, SLC3A2, SRRT, RPS28,
KPNB1, CHAF1A, LYZ, HNRNPA3, RARS1, DDX1, GTF3C5, PPP1CA, ILF2, TRIM25, SRPRA, DBR1, RBM26, RPP38, NMT1, MRPS10, ECH1, RPS25, PHC2, DNAJA3, IGF2BP3, EML4, PRPF3, LARP1, TSR1,
TUBA4A, RBFA, RPS3, RPS14, GPATCH4, KPNA2, ALDH1L2, POLR2A, H1-2, ATP5F1D, LSM7, EEF1G, NDUFV1, PCCB, YTHDF3, MRPL19, POLR3C, SF3B3, FXR1, SNRPE, RPL36, KNL1, TMEM214, PLEC, LSM14B,
RPS11, NDUFA13, RPL15, NDUFS8, DRG1, LSG1, BRWD1, HNRNPM, PUSL1, POLR2B, MARCKS, PRKDC, ZNF33A, DARS1, MRPL49, CSTF3, RPP30, VDAC1, GTF3C1, CAMK2G, HTATSF1, AHNAK, SHMT2, TP53, MRPS30,
GRPEL1, SRPRB, SYMPK, EXOSC4, COLGALT1, PARP1, GLUD1, LSM14A, CSDE1, RPL38, LETM1, DPY30, MRPS11, DNAJC13, MRPS28, LARP4, HNRNPH1, RFC2, RPS8, PKP3, ECI1, HNRNPD, MGME1, TMLHE, YBX1,
SRSF5, NPM1, GRSF1, HNRNPAB, YWHAE, RBM19, HP1BP3, COBLL1, NOLC1, PRPF31, RPL27, DDX27, EXOSC6, NDUFS1, SNRPD2, RFC4, NOP9, NME4, FAM120A, TWNK, PPP1R10, DDX6, MCM5, TRMT112, GTF2E2,
H2BC3, NDUFAF3, MRPL40, POLR2E, USP10, H3-4, ALDH18A1, EIF3K, DDX3Y, S100A10, ETFA, DDOST, UQCRC1, H1-5, IQGAP1, HSD17B4, HNRNPR, COX4I1, CLPX, ABCB8, MRPL54, DNMT1, NARS1, EIF3C, TRMT6,
KCTD12, RPL36A, RPS24, CCAR1, HPSE, POLR1G, AP2M1, SF3A3, CSTF1, LAMA5, GLDC, EPRS1, SUB1, MRPL17, MCCC2, RPS3A, ESYT2, TDRD5, SF3B4, RPS17, EMG1, EIF3A, CCDC88C, H4C6, UFL1,
NELFB, EIF3F, MRPL24, BPTF, POP5, DLD, ERLIN2, HK1, MRPL4, HNRNPUL2, EIF3B, CTNND1, MRPS14, POLR2H, LSM2, HNRNPU, LIG3, PUM3, MRPS34, SSR4, NELFE, SND1, RPS2, CNP, MRPL41,
FIP1L1, UTP23, DDX3X, NOP56, IMP3, DAP3, PMPCA, SEPTIN2, H1-1, MCM3, THRAP3, PTCD1, MRPL9, ACADVL, DAZAP1, POLR2C, HNRNPK, MRPS23, MARK2, NUSAP1, MATR3, NSUN4, C19orf53, UQCRC2, MOGS,
OXA1L, GRB10, MRM1, GTF2B, CAVIN1, NXF1, RPS7, U2AF1, NGRN, MCU, CDK2AP1, MTFMT, ULK2, RBM17, GNL3, RPUSD4, EIF3G, BUD23, IMMT, XRCC5, MPHOSPH10, CHERP, RBM15, RPL26L1, YME1L1,
DDX5, ZC3H11A, SYNCRIP, XRCC6, ATP5PD, MRPL48, SRSF7, MMUT, EIF4G1, PRRC2A, PLCD3, U2SURP, MRRF, PRDX5, H1-0, MPG, RPL24, BMS1, TRMT10C, RPSA, SREK1, ZFR, ZC3HAV1, MRPL37, ADD1,
FBL, PTBP1, MRPL3, HNRNPA2B1, PMPCB, HSPD1, RPS15A, MRPS7, UBA52, RBM14, RPL32, RRS1, DKC1, RPL4, PARS2, MTIF2, FASTKD1, SUCLA2, NCAPD3, ERCC6L2, HACD3, NFATC2IP, DDX18, SLC25A11, SRSF1,
DHX9, AGK, TAF15, TEFM, IMPDH2, SF3B1, RAD17, AIMP1, SSBP1, BUD31, PRMT1, U2AF2, TRIM29, MRPL51, POLRMT, NPLOC4, PRORP, PDK3, HMGB2, ATP5PB, ADD3, RPS9, PTCD3, NONO, SRSF11,
LSM3, MRPS18C, TRUB2, POLDIP3, PRPF6, RPS12, HARS2, SLC25A6, SNRPD1, NUMA1, LIN28A, RNMT, CDC42, HMGB3, DDX47, SNRPB2, HNRNPH3, MRPL18, TMPO, RPS27, DDX46, PGAM5, HMGB1, CBX6, RPL18,
SF3A1, IFI16, NAP1L1, UBE2O, PRRC2C, TUBB, LAS1L, MALSU1, XRN2, SLC25A1, CHCHD1, CSTF2, DDX21, ABCF3, EEF1E1, BYSL, CPSF1, MRPL50, SAFB2, IARS1, EIF3E, SUPT5H, SYNE1, CKAP4, CPSF6,
TARDBP, SLIRP, PYCR2, CPT1A, POLDIP2, TSLIG2, PES1, CDC5L, ZC3H4, RPL17, COL17A1, TFAM, PHF5A, DDX23, AKAP1, BCAS2, ZNF326, PTBP3, PRPF8, NOP53, RPL23A, CRYBG1, SSB, RPL31, ATAD3A,
PABPC1, EIF2S1, MRPL13, PRPF4, CCT3, ERAL1, MRPS18B, DBT, NAT10, DECR1, AUH, TOP1, NARS2, NIPSNAP1, POLR1A, ACLY, POP1, NDUFA9, CCT8, TFB1M, RPL7A, MAP4, TFPI, SNRNP200, SERBP1,
RBMX, MRPL44, MRPS18A, LUC7L, RPL3, RBM42, CCDC86, MRPL43, UBAP2L, UTP14A, RPL5, FUS, NOM1, DDX17, AHDC1, PNO1, MRPL10, RPS13, DIS3, MRPS5, EIF3M, LDHA, RPL26, NOP16, EIF3L,
AARS2, NSUN2, H1-4, RPUSD3, SMU1, NFU1, AGBL1, CCT2, MRPL1, ZMYM4, PBXIP1, DNAJC9, SARS2, ASF1A, HDLBP, CHD3, RRP12, RPL6, GTF3C4, TSLIG3B, SART1, RPS26, C1QBP, THBS1, SRSF4,
NCOR2, RTCB, DHCR24, MRM3, MRPS15, ACAD9, MRPL15, SLC25A3, HNRNPLL, SNRPC, MRPL39, PCBP2, HNRNPC, DDRGK1, LUC7L2, H1-3, AASS, TRIM28, NUDT21, MRPS25, MRPL22, BOK, RPL8, CEP135, PHB2,
PSPC1, MTREX, ATAD3B, HNRNPA1, CCT5, ME2, LYAR, EIF4H, LRRC59, MRPS35, CHTF18, SRSF6, MARS1, NOB1, SF3B5, RTRAF, MARCKSL1, ALDH1B1, POLR2D, FMR1, MTPAP, ZNF346, CIRBP, ERH, RBM27,
TJP1, SOX15, SLC1A3, POLR3A, ATP5MG, RBM39, GRWD1, ALYREF, KARS1, ATP5F1A, HEXIM2, AFG3L2, DCTPP1, ATP5F1C, EEF1B2, NOP14, MTHFD1, NAA38, GUF1, SFPQ, METTL17, CAVIN3, TARS2, HDHD5, MRPS31,
SFXN1, GVINP1, KHSRP, SDAD1, PDF, MRPS24, CPT2, MRPL12, MICU1, DHX16, GTF2I, CAPRIN1, SEPTIN7, SRP9, RPS15, MRPS6, GAR1, ALDH2, CPSF7, MRPS22, GADD45GIP1, RANBP2, RPL23, ELP4, CCT6A,
ACOT9, SNRPD3, DACT1, PYCR3, SEPTIN9, DUS3L, MPP3, LRPPRC, PUS1, FASTKD2, PLK1
